# spondylolysis

Organism: Saccharomyces cerevisiae S288C
Source: Alliance of Genome Resources disease annotations
Evidence codes: IEA electronic annotation

A bone structure disease that involves a defect located in lumbar vertebral column.

Associated genes (1):
- YPR003C (uncharacterized protein): implicated via orthology, IEA based on SLC26A2 (Hsa)

Identifier: DOID:2300
Synonyms: Spondylolyses
Parent terms: is a bone structure disease; is a spondylosis
